amylase activity
Rattus norvegicus, Gene Ontology annotations

Catalysis of the hydrolysis of amylose or an amylose derivative.

Identifier: GO:0016160
Parent terms: is a hydrolase activity, hydrolyzing O-glycosyl compounds
Child terms with annotated genes: alpha-amylase activity (5)
Aspect: molecular function
Evidence codes: IEA electronic annotation; ISO sequence orthology

Genes annotated directly (1):
- Mgam (maltase-glucoamylase): enables, ISO

Genes annotated directly: enables, IEA; ISO (5):
- Amy1 (amylase alpha 1)
- Amy2a3 (amylase 2a3)
- LOC103689940 (pancreatic alpha-amylase-like)
- LOC120100609 (pancreatic alpha-amylase-like)
- LOC120100610 (pancreatic alpha-amylase-like)
